Planigale ingrami: curated Gene Ontology annotations
Source: UniProt-GOA
Evidence codes: ISS sequence or structural similarity

mitochondrial inner membrane (cellular component, GO:0005743)
- MT-CYB (Cytochrome b): located in, ISS
